STARGARDT DISEASE 1 (disorder)
Homo sapiens, DisGeNET, all sources

UMLS: C1855465
Class: Disease or Syndrome

Score 0.3 or more (5):
ABCA4 CNGB3 ELOVL4 PROM1 PRPH2

Score 0.1 to 0.3 (3):
BEST1, CRB1, KCNV2

Score below 0.1, mostly text-mined (15):
- PLXNA2 (plexin A2)
- ERG (ETS transcription factor ERG)
- AMD1 (adenosylmethionine decarboxylase 1)
- AMD1P2 (adenosylmethionine decarboxylase 1 pseudogene 2)
- RPE (ribulose-5-phosphate-3-epimerase)
- BBS1 (Bardet-Biedl syndrome 1)
- COL11A1 (collagen type XI alpha 1 chain)
- COL11A2 (collagen type XI alpha 2 chain)
- FANCF (FA complementation group F)
- MYO7A (myosin VIIA)
- RPGR (retinitis pigmentosa GTPase regulator)
- TST (thiosulfate sulfurtransferase)
- USP9X (ubiquitin specific peptidase 9 X-linked)
- ABCG2 (ATP binding cassette subfamily G member 2 (JR blood group))
- ARMS2 (age-related maculopathy susceptibility 2)
